Alprenolol Action Pathway
Mus musculus, SMPDB, Enrichment Map gene sets

Identifier: SMP0000297
Note: members projected from human orthologs

Genes (40):
Abcc8 Abcc9 Adrb1 Atp1a1 Atp1a2 Atp1a3 Atp1b1 Atp1b2 Atp1b3 Atp2a2 Cacna1c Cacna1g Cacna1h Cacna2d2 Cacnb1 Chrm2 Dlg1 Hcn4 Kcna5 Kcnd3 Kcne1 Kcne2 Kcnh2 Kcnj11 Kcnj2
Kcnj3 Kcnj4 Kcnj5 Kcnj8 Kcnk1 Kcnq1 Prkaca Prkar1a Ryr2 Scn5a Slc8a1 Snta1 Sntb1 Sntb2 Tpm2
